Gene list: acellular anatomical structure
Species: Danio rerio
Database: FishEnrichr library Anatomy GeneRIF
Set type: genes linked to the term through PubMed papers that mention both

Genes (22):
- col4a5 (collagen type IV alpha 5 chain)
- lama1 (laminin subunit alpha 1)
- p4ha2 (procollagen-proline, 2-oxoglutarate 4-dioxygenase (proline 4-hydroxylase), alpha polypeptide 2)
- cxcl12a (C-X-C motif chemokine ligand 12a)
- shha (sonic hedgehog signaling molecule a)
- scarb2a (scavenger receptor class B, member 2a)
- lbx2 (ladybird homeobox 2)
- ptk2ab (protein tyrosine kinase 2ab)
- npnta (nephronectin a)
- hdac1 (histone deacetylase 1)
- col4a6 (collagen, type IV, alpha 6)
- itga5 (integrin subunit alpha 5)
- gfap (glial fibrillary acidic protein)
- fn1a (fibronectin 1a)
- clrn1 (clarin 1)
- sulf1 (sulfatase 1)
- flt4 (fms related receptor tyrosine kinase 4)
- svep1 (sushi, von Willebrand factor type A, EGF and pentraxin domain containing 1)
- pikfyve (phosphoinositide kinase, FYVE finger containing)
- mir126a (microRNA 126a)
- chodl (chondrolectin)
- gpc4 (glypican 4)
